Organism: Sus scrofa
Source: Gene Ontology annotations
Aspect: molecular function
Evidence codes: IEA electronic annotation

Genes annotated directly (1):
- PIGV (phosphatidylinositol glycan anchor biosynthesis class V): enables, IEA

GO term: GPI mannosyltransferase activity
Catalysis of the transfer of an alpha-D-mannosyl residue from dolichol-P-mannose to GlcN-acyl-PI bearing 0-3 mannoses during formation of the GPI precursor.
Identifier: GO:0004376
Synonyms: glycolipid mannosyl transferase activity
Parent terms: is a mannosyltransferase activity
Child terms with annotated genes: dol-P-Man:Man(1)GlcN-acyl-PI alpha-1,6-mannosyltransferase activity (1)
